Organism: Homo sapiens
Source: SMPDB, Enrichment Map gene sets

Genes (5):
AARS2, AGXT, GPT, MPC1, PC

Pathway: Alanine Metabolism
Identifier: SMP0000055
